Organism: Bos taurus
Source: Gene Ontology annotations
Aspect: biological process
Evidence codes: IBA biological aspect of ancestor; IEA electronic annotation; ISS sequence or structural similarity

Genes annotated directly (6):
- FBXL21 (F-box and leucine rich repeat protein 21): involved in, IEA; ISS; IBA
- ID2 (inhibitor of DNA binding 2): involved in, ISS; IEA
- PER1 (period circadian regulator 1): involved in, IBA; IEA
- PER2 (period circadian regulator 2): involved in, IBA
- PPP1CA (protein phosphatase 1 catalytic subunit alpha): involved in, ISS; IEA
- RBM4 (RNA binding motif protein 4): involved in, ISS; IEA

Genes annotated directly: involved in, IEA (8):
ATOH7 BHLHE40 CRY1 CRY2 FBXL3 OPN5 PML SIK1

Genes annotated directly: involved in, ISS (5):
PDE6B PPP1CB PPP1CC TP53 USP2

GO term: entrainment of circadian clock by photoperiod
The synchronization of a circadian rhythm to photoperiod, the intermittent cycle of light (day) and dark (night).
Identifier: GO:0043153
Synonyms: photoentrainment of circadian clock
Parent terms: is a photoperiodism; is a entrainment of circadian clock
